Organism: Homo sapiens
Source: Harmonizome dataset CCLE Cell Line Gene Mutation Profiles
Set type: cell line
Association: gene-cell line associations by mutation of gene in cell line
Measurement: gene mutation by hybrid capture sequencing

Genes (140):
- COQ8B (coenzyme Q8B)
- MAP3K4 (mitogen-activated protein kinase kinase kinase 4)
- PLAT (plasminogen activator, tissue type)
- USP6 (ubiquitin specific peptidase 6)
- DNAH8 (dynein axonemal heavy chain 8)
- FOS (Fos proto-oncogene, AP-1 transcription factor subunit)
- NEK3 (NIMA related kinase 3)
- FBXO43 (F-box protein 43)
- MAP3K1 (mitogen-activated protein kinase kinase kinase 1)
- PIK3C2A (phosphatidylinositol-4-phosphate 3-kinase catalytic subunit type 2 alpha)
- RASGRF2 (Ras protein specific guanine nucleotide releasing factor 2)
- NPR1 (natriuretic peptide receptor 1)
- EPHA6 (EPH receptor A6)
- TGFBR2 (transforming growth factor beta receptor 2)
- PRKDC (protein kinase, DNA-activated, catalytic subunit)
- DCLK3 (doublecortin like kinase 3)
- CHD9 (chromodomain helicase DNA binding protein 9)
- ATP10A (ATPase phospholipid transporting 10A (putative))
- FOXP1 (forkhead box P1)
- TP63 (tumor protein p63)
- ADAM32 (ADAM metallopeptidase domain 32)
- MAML3 (mastermind like transcriptional coactivator 3)
- SOS1 (SOS Ras/Rac guanine nucleotide exchange factor 1)
- NAV3 (neuron navigator 3)
- FBXW7 (F-box and WD repeat domain containing 7)
- MAPKAPK3 (MAPK activated protein kinase 3)
- ATP8B1 (ATPase phospholipid transporting 8B1)
- TOP2A (DNA topoisomerase II alpha)
- KMT2A (lysine methyltransferase 2A)
- HNF1A (HNF1 homeobox A)
- JARID2 (jumonji and AT-rich interaction domain containing 2)
- JAK3 (Janus kinase 3)
- ALS2 (alsin Rho guanine nucleotide exchange factor ALS2)
- ALPK2 (alpha kinase 2)
- TAF1 (TATA-box binding protein associated factor 1)
- AKAP9 (A-kinase anchoring protein 9)
- RASGRF1 (Ras protein specific guanine nucleotide releasing factor 1)
- CSPP1 (centrosome and spindle pole associated protein 1)
- ILK (integrin linked kinase)
- IRF4 (interferon regulatory factor 4)
- MTMR11 (myotubularin related protein 11)
- TRRAP (transformation/transcription domain associated protein)
- DYRK2 (dual specificity tyrosine phosphorylation regulated kinase 2)
- EIF4E (eukaryotic translation initiation factor 4E)
- NFIA (nuclear factor I A)
- ETV1 (ETS variant transcription factor 1)
- CAMK1G (calcium/calmodulin dependent protein kinase IG)
- ATP11A (ATPase phospholipid transporting 11A)
- PIK3CG (phosphatidylinositol-4,5-bisphosphate 3-kinase catalytic subunit gamma)
- NLRP6 (NLR family pyrin domain containing 6)
- CSMD3 (CUB and Sushi multiple domains 3)
- PLD1 (phospholipase D1)
- GLI3 (GLI family zinc finger 3)
- CHD1 (chromodomain helicase DNA binding protein 1)
- ADGRG4 (adhesion G protein-coupled receptor G4)
- CBFA2T3 (CBFA2/RUNX1 partner transcriptional co-repressor 3)
- ERCC4 (ERCC excision repair 4, endonuclease catalytic subunit)
- DAB1 (DAB adaptor protein 1)
- HIF1A (hypoxia inducible factor 1 subunit alpha)
- TRPS1 (transcriptional repressor GATA binding 1)
- GUCY2C (guanylate cyclase 2C)
- SULF2 (sulfatase 2)
- NRAS (NRAS proto-oncogene, GTPase)
- FGR (FGR proto-oncogene, Src family tyrosine kinase)
- RECQL4 (RecQ like helicase 4)
- RBPJ (recombination signal binding protein for immunoglobulin kappa J region)
- DDR2 (discoidin domain receptor tyrosine kinase 2)
- ADAM17 (ADAM metallopeptidase domain 17)
- CNTN6 (contactin 6)
- SCRIB (scribble planar cell polarity protein)
- NCOA4 (nuclear receptor coactivator 4)
- TFG (trafficking from ER to golgi regulator)
- LRP1 (LDL receptor related protein 1)
- RAP1GDS1 (Rap1 GTPase-GDP dissociation stimulator 1)
- NOTCH1 (notch receptor 1)
- MAF (MAF bZIP transcription factor)
- OBSCN (obscurin, cytoskeletal calmodulin and titin-interacting RhoGEF)
- GRIA3 (glutamate ionotropic receptor AMPA type subunit 3)
- TTK (TTK protein kinase)
- NCOA3 (nuclear receptor coactivator 3)
- NR1H2 (nuclear receptor subfamily 1 group H member 2)
- TAOK1 (TAO kinase 1)
- ITPR2 (inositol 1,4,5-trisphosphate receptor type 2)
- NCAM1 (neural cell adhesion molecule 1)
- TLK2 (tousled like kinase 2)
- PPP3CA (protein phosphatase 3 catalytic subunit alpha)
- FLI1 (Fli-1 proto-oncogene, ETS transcription factor)
- LAMA1 (laminin subunit alpha 1)
- AR (androgen receptor)
- TWF1 (twinfilin actin binding protein 1)
- KDM6A (lysine demethylase 6A)
- ERCC3 (ERCC excision repair 3, TFIIH core complex helicase subunit)
- EXT2 (exostosin glycosyltransferase 2)
- SACS (sacsin molecular chaperone)
- MSH2 (mutS homolog 2)
- MYLK (myosin light chain kinase)
- SLC22A15 (solute carrier family 22 member 15)
- DPYD (dihydropyrimidine dehydrogenase)
- PXDN (peroxidasin)
- PTK2B (protein tyrosine kinase 2 beta)
- FLNA (filamin A)
- CDK11B (cyclin dependent kinase 11B)
- TLK1 (tousled like kinase 1)
- VEGFC (vascular endothelial growth factor C)
- ADAM18 (ADAM metallopeptidase domain 18)
- MSH3 (mutS homolog 3)
- PRKD3 (protein kinase D3)
- EDN1 (endothelin 1)
- BCR (BCR activator of RhoGEF and GTPase)
- CLTCL1 (clathrin heavy chain like 1)
- MRE11 (MRE11 double strand break repair nuclease)
- NSD2 (nuclear receptor binding SET domain protein 2)
- ADAM28 (ADAM metallopeptidase domain 28)
- BMP4 (bone morphogenetic protein 4)
- HDAC4 (histone deacetylase 4)
- EPHA8 (EPH receptor A8)
- BAX (BCL2 associated X, apoptosis regulator)
- LRP6 (LDL receptor related protein 6)
- MYH10 (myosin heavy chain 10)
- ROBO1 (roundabout guidance receptor 1)
- TRIM33 (tripartite motif containing 33)
- TRPM6 (transient receptor potential cation channel subfamily M member 6)
- PAX3 (paired box 3)
- TNRC6B (trinucleotide repeat containing adaptor 6B)
- KLK7 (kallikrein related peptidase 7)
- FLT4 (fms related receptor tyrosine kinase 4)
- MGA (MAX dimerization protein MGA)
- TTN (titin)
- ABL2 (ABL proto-oncogene 2, non-receptor tyrosine kinase)
- HDAC2 (histone deacetylase 2)
- CACNB2 (calcium voltage-gated channel auxiliary subunit beta 2)
- STK31 (serine/threonine kinase 31)
- NCOA2 (nuclear receptor coactivator 2)
- AKAP12 (A-kinase anchoring protein 12)
- ULK1 (unc-51 like autophagy activating kinase 1)
- DNMT1 (DNA methyltransferase 1)
- GRK3 (G protein-coupled receptor kinase 3)
- CEP43 (centrosomal protein 43)
- CASK (calcium/calmodulin dependent serine protein kinase)
- MLLT6 (MLLT6, PHD finger containing)

Gene list: MOLT13
Human T cell leukemia cell line; established from the bone marrow of a 2-year-old girl with T-ALL (T cell acute lymphoblastic leukemia, FAB L2) at relapse in 1983. (BRENDA Tissue and Enzyme Source Ontology, BTO_0004171)
